Organism: Saccharomyces cerevisiae S288C
Source: Alliance of Genome Resources disease annotations
Evidence codes: IEA electronic annotation

Associated genes (49):
- OST6 (dolichyl-diphosphooligosaccharide--protein glycotransferase): implicated via orthology, IEA based on ZK686.3 (Cel)
- HMG1 (hydroxymethylglutaryl-CoA reductase (NADPH) HMG1): implicated via orthology, IEA based on HMGCR (Hsa)
- ACT1 (actin): marker via orthology, IEA based on Actc1 (Rno)
- MYO1 (myosin 1): marker via orthology, IEA based on Myh6 (Rno), Myh7 (Rno)
- IZH3 (Izh3p): marker via orthology, IEA based on Adipor2 (Rno)
- BPT1 (ATP-binding cassette bilirubin transporter BPT1): marker via orthology, IEA based on Abcc2 (Rno)
- CIT3 (citrate (Si)-synthase CIT3): marker via orthology, IEA based on Cs (Rno)
- YCF1 (ATP-binding cassette glutathione S-conjugate transporter YCF1): marker via orthology, IEA based on Abcc2 (Rno)
- AVT5 (amino acid transporter): marker via orthology, IEA based on Slc38a5 (Rno)
- ALT2 (alanine transaminase ALT2): marker via orthology, IEA based on Gpt (Rno)
- MET12 (methylenetetrahydrofolate reductase (NAD(P)H) MET12): implicated via orthology, IEA based on MTHFR (Hsa)
- GSH1 (glutamate--cysteine ligase): implicated via orthology, IEA based on GCLC (Hsa)
- CYS4 (cystathionine beta-synthase CYS4): marker via orthology, IEA based on Cbs (Rno)
- SMF2 (divalent metal ion transporter SMF2): implicated via orthology, IEA based on SLC11A1 (Hsa)
- HSF1 (stress-responsive transcription factor HSF1): implicated via orthology, IEA based on Hsf1 (Rno)
- MUP3 (Mup3p): marker via orthology, IEA based on Slc7a5 (Rno)
- FOL2 (GTP cyclohydrolase I): marker via orthology, IEA based on Gch1 (Rno)
- FRE5 (putative ferric-chelate reductase): marker via orthology, IEA based on CYBB (Hsa), DUOX2 (Hsa)
- MET13 (methylenetetrahydrofolate reductase (NAD(P)H) MET13): implicated via orthology, IEA based on MTHFR (Hsa)
- YPR003C (uncharacterized protein): implicated via orthology, IEA based on SLC26A9 (Hsa)
- SKO1 (Sko1p): marker via orthology, IEA based on Atf2 (Rno)
- ARG1 (argininosuccinate synthase): marker via orthology, IEA based on Ass1 (Rno)
- OST3 (dolichyl-diphosphooligosaccharide--protein glycotransferase OST3): implicated via orthology, IEA based on ZK686.3 (Cel)
- CIT2 (citrate (Si)-synthase CIT2): marker via orthology, IEA based on Cs (Rno)
- CIT1 (citrate (Si)-synthase CIT1): marker via orthology, IEA based on Cs (Rno)
- FRE8 (putative ferric-chelate reductase): marker via orthology, IEA based on CYBB (Hsa), DUOX2 (Hsa)
- TEP1 (putative phosphatidylinositol-3,4,5-trisphosphate 3-phosphatase): marker via orthology, IEA based on PTEN (Hsa)
- AIM14 (putative metalloreductase): marker via orthology, IEA based on CYBB (Hsa), DUOX2 (Hsa)
- SMF1 (divalent metal ion transporter SMF1): implicated via orthology, IEA based on SLC11A1 (Hsa)
- KEX2 (kexin KEX2): marker via orthology, IEA based on Pcsk1 (Rno) | implicated via orthology, IEA based on kpc-1 (Cel)
- TEL1 (DNA-binding protein kinase TEL1): marker via orthology, IEA based on ATM (Hsa)
- ALT1 (alanine transaminase ALT1): marker via orthology, IEA based on Gpt (Rno)
- MUP1 (Mup1p): marker via orthology, IEA based on Slc7a5 (Rno)
- VPS1 (dynamin-like GTPase VPS1): marker via orthology, IEA based on MX1 (Hsa)
- PEP4 (proteinase A): marker via orthology, IEA based on Ren (Rno)
- HOG1 (mitogen-activated protein kinase HOG1): implicated via orthology, IEA based on Mapk14 (Rno) | marker via orthology, IEA based on MAPK8 (Hsa), Mapk14 (Rno), Mapk8 (Rno)
- XRN1 (chromatin-binding exonuclease XRN1): implicated via orthology, IEA based on XRN1 (Hsa)
- HSP60 (chaperone ATPase HSP60): marker via orthology, IEA based on Hspd1 (Rno)
- ECM14 (putative metallocarboxypeptidase): marker via orthology, IEA based on Cpb2 (Rno)
- HMX1 (Hmx1p): marker via orthology, IEA based on HMOX1 (Hsa), Hmox1 (Rno)
- GLR1 (glutathione-disulfide reductase GLR1): marker via orthology, IEA based on Gsr (Rno)
- SCH9 (serine/threonine protein kinase SCH9): marker via orthology, IEA based on Akt1 (Rno)
- HMG2 (hydroxymethylglutaryl-CoA reductase (NADPH) HMG2): implicated via orthology, IEA based on HMGCR (Hsa)
- SMF3 (putative divalent metal ion transporter SMF3): implicated via orthology, IEA based on SLC11A1 (Hsa)
- ERV1 (flavin-linked sulfhydryl oxidase): marker via orthology, IEA based on Gfer (Rno)
- ARG4 (argininosuccinate lyase ARG4): marker via orthology, IEA based on Asl (Rno)
- ABF2 (DNA-binding protein ABF2): marker via orthology, IEA based on Hmgb1 (Rno)
- STE6 (ATP-binding cassette a-factor transporter STE6): implicated via orthology, IEA based on ABCB1 (Hsa) | marker via orthology, IEA based on Abcb11 (Rno), Abcb1b (Rno)
- IZH1 (PAQR-type receptor): marker via orthology, IEA based on Adipor2 (Rno)

Further genes annotated to more specific terms (32):
- AAH1 (adenine deaminase)
- BNA2 (dioxygenase BNA2)
- BUD2 (GTPase-activating protein BUD2)
- CPR1 (peptidylprolyl isomerase CPR1)
- CPR3 (peptidylprolyl isomerase CPR3)
- CTA1 (catalase A)
- CTS2 (putative chitinase)
- CTT1 (catalase T)
- ECM38 (gamma-glutamyltransferase)
- ENO1 (phosphopyruvate hydratase ENO1)
- GLC3 (1,4-alpha-glucan branching enzyme)
- GTT2 (glutathione transferase GTT2)
- PAH1 (phosphatidate phosphatase PAH1)
- PDE2 (3',5'-cyclic-nucleotide phosphodiesterase PDE2)
- PHO85 (cyclin-dependent serine/threonine-protein kinase PHO85)
- PTP1 (tyrosine protein phosphatase PTP1)
- RAD3 (TFIIH/NER complex ATP-dependent 5'-3' DNA helicase subunit RAD3)
- RGD2 (GTPase-activating protein RGD2)
- RLI1 (Fe-S cluster-binding ribosome biosynthesis protein)
- RSC8 (Rsc8p)
- SDP1 (mitogen-activated protein kinase tyrosine protein phosphatase SDP1)
- SNF2 (SWI/SNF catalytic subunit SNF2)
- SSA1 (Hsp70 family ATPase SSA1)
- SSA2 (Hsp70 family chaperone SSA2)
- SSA3 (Hsp70 family ATPase SSA3)
- SSA4 (Hsp70 family chaperone SSA4)
- STH1 (RSC chromatin remodeling complex ATPase subunit STH1)
- SWI3 (Swi3p)
- TDH1 (glyceraldehyde-3-phosphate dehydrogenase (phosphorylating) TDH1)
- TDH2 (glyceraldehyde-3-phosphate dehydrogenase (phosphorylating) TDH2)
- TDH3 (glyceraldehyde-3-phosphate dehydrogenase (phosphorylating) TDH3)
- YLR001C (uncharacterized protein)

Disease: bacterial infectious disease
A disease by infectious agent that results in infection, has material basis in Bacteria.
Identifier: DOID:104
Synonyms: bacterial infection; bacterial infections
Parent terms: is a Bacterial Infections and Mycoses
Child terms with annotated genes: primary bacterial infectious disease (17); commensal bacterial infectious disease (8); opportunistic bacterial infectious disease (4); urinary tract infection (4); osteomyelitis (2); periodontitis (6); Spirochaetales Infections (1); Central Nervous System Bacterial Infections (1); Gram-Positive Bacterial Infections (20); Sexually Transmitted Diseases (9); Bacterial Lung Diseases (4); Gram-Negative Bacterial Infections (6)
